Organism: Rattus norvegicus
Source: Gene Ontology annotations
Aspect: biological process
Evidence codes: IBA biological aspect of ancestor; IEA electronic annotation; ISO sequence orthology

Genes annotated directly (3):
- Hoxa5 (homeo box A5): involved in, ISO
- Csf3 (colony stimulating factor 3): acts upstream of or within, ISO | involved in, IEA; IBA
- Fes (FES proto-oncogene, tyrosine kinase): involved in, IEA; ISO

Genes annotated directly: acts upstream of or within, ISO (5):
Jag1, Hmgb1, Hbb-b2, Hbb-bt, Hbbl1

Further genes annotated to more specific terms (126):
Rptor, Prmt1, Pou4f2, Isg15, Ninj1, Pou4f1, Tnfrsf11a, Csf1r, Calca, Klf10, Mturn, Mir145, Il17a, Stat5a, Smap1, Tyrobp, Eeig1, Id2, Il3, Il23a, Hax1, Ppargc1b, Gnas, Csf1, Tnf,
Cd74, Gfi1b, Hmgb2l1, Abcb10, Mir222, Foxo3, Hspa1b, Brd1, Gata1, Ctnnbip1, Evi2b, Rcor1, Tesc, Scin, Notch2, Stat4, Acin1, Ccl9, Trib1, Traf6, Pf4, Ifng, Zfp36l1, Hmgb2, Slc9b2,
Cd101, Il12b, LOC120098270, Ccr1, Dcstamp, Ripk1, Ankrd54, Mapk14, Rb1, Lif, Il5, Fos, RT1-Db1, Creb1, Med1, Prkca, Stat1, Gsk3b, Coro1c, Mims2, Nedd9, Rab7b, Hspa1a, Il20, Itgam,
Tgfb1, Ppp3ca, Acvr2a, Pla2g3, Inpp5d, Ets1, Mpl, Jun, Lef1, Csf2, Ccl3, Inhba, Stat5b, Nckap1l, Casp8, Kdm1a, Gata2, Kat7, Mir223, Il34, Tnfsf11, Ccl5, Rab44, Glul, Cd4,
Tescl, Trem2, Kitlg, Ror2, Asxl2, Faxdc2, Thpol1, Ca2, Pithd1, Hcls1, Acvr1b, Gpr68, Tm4sf19, Hif1a, Fadd, Runx1, Prkdc, Ikzf1, Hmgb2l2, Hsf1, Dlk1, Mir221, Ocstamp, Tal1, Stat3,
Tmem64

GO term: positive regulation of myeloid cell differentiation
Any process that activates or increases the frequency, rate or extent of myeloid cell differentiation.
Identifier: GO:0045639
Synonyms: up regulation of myeloid cell differentiation; up-regulation of myeloid cell differentiation; upregulation of myeloid cell differentiation
Parent terms: is a positive regulation of cell differentiation; is a regulation of myeloid cell differentiation
Regulates: positively regulates myeloid cell differentiation
Child terms with annotated genes: positive regulation of myeloid leukocyte differentiation (84); positive regulation of erythrocyte differentiation (36); positive regulation of megakaryocyte differentiation (13); positive regulation of platelet formation (2)
